Organism: Saccharomyces cerevisiae S288C
Source: Saccharomyces Genome Database phenotype annotations

Genes whose perturbation gives this phenotype (1):
- PHO13 (4-nitrophenylphosphatase): null, classical genetics PMID:17277207; null, classical genetics PMID:18249574

Phenotype: nutrient utilization: increased (xylose)
Parent terms: is a nutrient utilization: increased
